# PURA (purine rich element binding protein A)

Organism: Homo sapiens
Source: ChEA3 tissue library, heart
Content: genes co-expressed with the factor in samples of this tissue

Co-expressed genes (300):
SAMD8, XIAP, RNF180, DPP8, PHC3, MINDY2, SECISBP2L, AKAP11, RAB30, TMOD2, PDE12, FGD4, GPR155, SETD7, ZBTB20, GVINP1, ZC3H12C, RSPH3, PARP14, ASH1L, RBMS3, CYP4V2, ESYT2, SMARCA2, CCDC186,
TCP11L2, N4BP2L2, GK5, LMBRD2, POLK, BRD10, NFIA, APPL1, KIF16B, FCHO2, ABCA6, ARFGEF2, MTMR9, RASSF9, ZHX1, TACC1, PEX13, STAM2, DGKE, NHLRC2, HOOK3, MKLN1, LRRC57, NR3C2, TAOK3,
PKD1L1, NEGR1, MAP3K2, IFNAR1, ZYG11B, EXOC8, FBXL3, KIF5B, PIK3CA, PCGF5, ZNF585B, SNX19, BICRAL, SLC35F5, RASAL2, PTPDC1, CNOT6L, NUFIP2, PAG1, VCPIP1, NPHP3, ZBTB25, KIF3A, SIDT1, GLIPR1L2,
ABCC9, CPED1, NCOA2, FNIP1, MYCBP2, CEP85L, SPG11, CEP104, AL354822.1, ABCA10, TMEM192, PCNX1, USP8, VPS13D, BMPR2, ZBTB38, ARHGEF12, DDX60L, SLFN11, AFF1, SPAG9, VWA8, AGO3, RAB33B, RBL2,
LNPEP, EBF1, ITGA1, TMEM154, FHIP2A, ALPK1, STK3, INPP4A, EEA1, UBR2, KCTD18, MBNL2, CCDC68, GOLGA4, PRXL2C, GIGYF2, KMT2E, CRYZL1, UBR3, PLD1, AR, SYNJ1, FAABTP, KPNA4, GSAP,
ECPAS, MIA3, NAPG, PTCD2, OTULIN, SOS1, KRIT1, ARMC2, DNAJC3, FOXN2, ACER2, TENT2, ZFP91, ZNF41, ZNF680, LRCH1, KATNAL1, HSPA4L, DDX60, ST8SIA6, PDE8A, SLC33A1, ICA1L, CCSER2, SLC1A2,
PPFIBP1, PARP9, SLC12A6, LYRM7, SLC16A7, IBTK, ITGA6, UBE4A, PTPRM, HECTD1, ATRX, KLF7, RUFY3, MTMR10, PLEKHA3, CPNE8, PDZD8, ITPR1, SOS2, AKAP9, KLHL36, NR1D2, CEP112, TRAK2, NEK7,
ZNF791, CAPN7, JMY, FBXW7, GDAP2, USP45, AAK1, CLK4, USF3, ZNF106, ZNF619, ZMYM6, RNASEL, OPA1, OPHN1, NEK1, PRKAA2, RAB3GAP1, PREX2, NXPE3, TMEM106B, DST, UPB1, CAMSAP2, TRMT10B,
AFG1L, PDE1C, TCF4, STX7, SETDB2, ZNF25, ELF1, MLANA, TRPM7, MDFIC, ZNF546, SNX13, HERC4, ATG14, PTER, GIT2, FAM120A, ERGIC2, LPP, COG5, RNF13, SAMD4A, SAR1B, ESR1, PRKCE,
KCNA2, ZEB1, SPTBN1, F8, ZZEF1, KIF1B, CLIP4, HCFC2, FEM1C, SLK, APC, PLCL1, AHCTF1, USP12, SH3D19, SCAF11, ZNF37A, TMEM170B, USP38, IGIP, GCFC2, TCEANC2, RP11-709A23.2, ARHGAP12, OSBPL1A,
LONRF2, PCDHB13, AHNAK, ZNF562, CHIC1, HECW2, SAMD12, TBCCD1, STEAP2, ARFGEF1, MPDZ, BLZF1, KLHDC10, EBF2, STXBP3, ASXL2, PCDHGA6, NFIB, FBXO3, SNTB2, CCNH, WHAMMP2, CACUL1, CYLD, BBX,
TRIM38, IFIT5, ARHGAP21, PPARA, TMEM212, HERC1, INVS, HRH4, MGAT4A, MORC3, RALGAPA2, MTO1, PDE3A, PGR, ARID4A, CTD-2245F17.3, PDZD2, CCDC50, TAPT1, RBSN, DENND1B, TMCC1, ATP8A1, PDP1, SEC22C
